Transcription factor: ZFP90 (ZFP90 zinc finger protein)
Species: Homo sapiens
Database: ChEA3, Enrichr query co-occurrence library
Content: the 300 genes that most often appear with the factor in gene lists submitted for enrichment analysis

Co-occurring genes (299):
NCOA3, BHLHE40, FOS, EGR1, HOOK2, SMIM29, PXDN, PRXL2A, SOX4, DDR2, LRIG1, POLR1G, CTDSP2, WSB1, ERRFI1, DNPEP, AURKB, PDPK1, PFKFB3, CDKN1A, ITM2C, TXNIP, VSIG2, ZFP36L1, DDIT4,
FADS1, PRNP, CEBPB, STAT1, EFNA2, HHAT, DPYSL2, CHD6, BACH2, CELSR1, B3GNT2, TRAF3, EGR2, CIRBP, ABCA1, BTG2, KLF6, PIGU, IL6ST, IRF1, TSC22D3, CCL2, KLHL24, FOSL2, POLR1B,
JUN, VIM, TNC, OSER1, SMAD7, SMPD3, FANCA, FLNB, CBX7, DUSP12, S100A10, IRF8, ICAM1, CITED2, GC, FZR1, ARID5B, EPRS1, PKN1, NUPR1, ID2, SLC44A2, NFIL3, JDP2, ZMIZ1,
PGF, MANBA, ARL4C, ATF3, ARRDC3, TRIB1, LITAF, GNPDA1, ENC1, DOCK9, PHGDH, MARCKS, SLC7A6, IQGAP1, TNFAIP3, FOXO1, BRWD1, ZFHX3, TSC22D1, SBK1, PCDHB16, PRKCSH, MELTF, SERPINB8, SGK1,
DNMT1, KIF11, SMAD3, FIGNL1, PLPPR3, RGS2, SKAP2, MAP3K8, BTG1, MRTFA, OLFML3, LPXN, NREP, SNN, LPAR1, KLF4, TIMP2, NFKB1, PIK3R1, CD44, ADCY7, KDM5B, PDGFB, DHRS3, AIG1,
DBN1, PRKCB, PITRM1, NRIP1, PTP4A3, PTGER4, PPP1R15A, STAT4, PLAU, GDF15, COLEC11, PRDM1, STAT3, RHOU, ID3, CDH15, SLC15A3, THBS1, HECA, TTYH3, GADD45B, PER3, CCND1, ZMAT3, HOOK1,
SOCS2, ADD3, MAFB, NDRG1, TCF7L2, SULF2, CSTB, CCN2, NUSAP1, IFIT2, TUFT1, RHOB, TMEM132A, SPRED2, NSD1, TSPAN14, JUNB, NOTCH1, DUSP16, CADM1, ALCAM, MAP4K4, IRF4, SESN1, VCAN,
GCNT1, LMNA, MARCKSL1, DUSP6, NFKBIZ, FEM1C, MXI1, KIF21B, NOTCH2, AHNAK, MYO1B, AK4, CHEK2, BCL9L, LAMC1, CAMTA1, DLEC1, PHLDB1, CPEB4, TRIB2, LGALS3, SEC14L2, FAT1, PIK3IP1, ACTN1,
ARRDC4, AHRR, CAMK2G, SYNGR1, KLF9, IRF5, MEX3A, CCNG2, MAF, CD55, IFIH1, IL10RB, PTPN1, ASNS, EVL, FSTL1, TPM1, FYN, YPEL2, BCL6, RPS6KA2, GLS2, IRS1, RSBN1, FGFR1,
H1-0, NEDD4L, ID1, MYC, ST6GAL1, LFNG, TRIM2, FZD9, CREB5, GOLT1A, PMEPA1, TGIF1, PRKCD, NAV1, HHEX, COL5A1, ITPR1, IKZF1, IGFBP3, TGFBI, IFIT3, MLH3, TMEM9, CNN2, TOP2A,
CD83, PDLIM7, PSMB9, CXCR4, CSRP1, SYT11, S100A11, SPARC, SRCAP, PDCD4, IGFBP4, EMP1, ETS1, PFKFB4, NEDD9, MACROH2A1, PSMB8, TNFAIP8, TINAGL1, CXCL2, EFNB2, CHD9, P4HA2, RRM2, F2R,
RAB31, EZR, YPEL5, MACROD1, ANXA1, SOCS3, NIBAN1, FHL2, PDGFA, TSKU, MEF2C, PROS1, RND3, NFIA, NFIB, CDKN1B, MTHFD2, DDX6, CBLB, CCND2, LGALS1, GATD3, IFNAR2, ZEB2
